# Human adenovirus 19 gp19K (gene: E3)

Organism: Homo sapiens
Source: Enrichr library Virus-Host PPI P-HIPSTer 2020
Set type: human proteins that interact, or are predicted to interact, with a virus or viral protein
Resource: http://phipster.org/

Genes (41):
- HLA-F (major histocompatibility complex, class I, F)
- HLA-A (major histocompatibility complex, class I, A)
- BAG3 (BAG cochaperone 3)
- ULBP2 (UL16 binding protein 2)
- RB1 (RB transcriptional corepressor 1)
- STAT3 (signal transducer and activator of transcription 3)
- HLA-DQA1 (major histocompatibility complex, class II, DQ alpha 1)
- HLA-B (major histocompatibility complex, class I, B)
- MICA (MHC class I polypeptide-related sequence A)
- HLA-DRA (major histocompatibility complex, class II, DR alpha)
- NTRK1 (neurotrophic receptor tyrosine kinase 1)
- FN1 (fibronectin 1)
- HLA-E (major histocompatibility complex, class I, E)
- RBL1 (RB transcriptional corepressor like 1)
- ULBP1 (UL16 binding protein 1)
- HLA-DRB3 (major histocompatibility complex, class II, DR beta 3)
- KIR3DS1 (killer cell immunoglobulin like receptor, three Ig domains and short cytoplasmic tail 1)
- B2M (beta-2-microglobulin)
- SMAD3 (SMAD family member 3)
- RAET1G (retinoic acid early transcript 1G)
- STAT1 (signal transducer and activator of transcription 1)
- HLA-C (major histocompatibility complex, class I, C)
- HLA-DMA (major histocompatibility complex, class II, DM alpha)
- LILRB2 (leukocyte immunoglobulin like receptor B2)
- RAET1L (retinoic acid early transcript 1L)
- PSMD4 (proteasome 26S subunit ubiquitin receptor, non-ATPase 4)
- HLA-DRB1 (major histocompatibility complex, class II, DR beta 1)
- ITGA4 (integrin subunit alpha 4)
- VCAM1 (vascular cell adhesion molecule 1)
- HLA-DQA2 (major histocompatibility complex, class II, DQ alpha 2)
- GRB2 (growth factor receptor bound protein 2)
- LILRB1 (leukocyte immunoglobulin like receptor B1)
- HLA-DOB (major histocompatibility complex, class II, DO beta)
- CTNNB1 (catenin beta 1)
- BRCA1 (BRCA1 DNA repair associated)
- HLA-DPA1 (major histocompatibility complex, class II, DP alpha 1)
- SRC (SRC proto-oncogene, non-receptor tyrosine kinase)
- ARRB2 (arrestin beta 2)
- CD8A (CD8 subunit alpha)
- HLA-H (major histocompatibility complex, class I, H (pseudogene))
- HLA-G (major histocompatibility complex, class I, G)
